LMCD1 (Homo sapiens): relations recorded in curated interaction databases

LMCD1 interacts with APP (BioGRID) [PMID 21832049]; CUL3 (BioGRID) [PMID 35563538]; DUX4 (IntAct/BioGRID) [PMID 26816005]; FBXO25 (BioGRID) [PMID 23940030]; GGA2 (BioGRID) [PMID 35831314]; IKBKG (IntAct/BioGRID) [PMID 20098747]; NIPSNAP3A (BioGRID) [PMID 35831314]; NKX3-1 (BioGRID) [PMID 18816836]; PCTP (BioGRID) [PMID 35831314]; PLEKHA4 (BioGRID) [PMID 31091453]; PRKAG3 (BioGRID) [PMID 19616115]; PRKN (BioGRID) [PMID 35256949]; RABIF (IntAct/BioGRID) [PMID 32296183]; SCLT1 (IntAct/BioGRID) [PMID 26638075]; SMURF2 (IntAct) [PMID 18157088]; TCERG1 (IntAct/BioGRID) [PMID 30021884]; TEKT4 (IntAct/BioGRID) [PMID 32296183]; TRIM55 (BioGRID) [PMID 18157088]; TRIM63 (IntAct/BioGRID) [PMID 18157088].